Abnormal large intestine morphology
Homo sapiens, Human Phenotype Ontology gene annotations

Any abnormality of the large intestine.

Identifier: HP:0002250
Synonyms: Abnormality of the large intestine
Parent terms: is a Abnormal intestine morphology
Child terms with annotated genes: Abnormal rectum morphology (146); Inflammation of the large intestine (137); Colonic diverticula (33); Malrotation of colon (4); Colonic atresia (4); Abnormal large intestinal mucosa morphology (2); Lymphoid nodular hyperplasia (2); Aplasia/Hypoplasia of the colon (11); Neoplasm of the large intestine (113); Megacolon (151)
Further genes annotated only to more specific terms: 453

Genes with this phenotype in their diseases (3):
- PTEN (phosphatase and tensin homolog): Bannayan-Riley-Ruvalcaba syndrome (ORPHA:109, very frequent)
- RHBDF2 (rhomboid 5 homolog 2): Palmoplantar keratoderma-esophageal carcinoma syndrome (ORPHA:2198, very frequent)
- MED12 (mediator complex subunit 12): FG syndrome type 1 (ORPHA:93932, frequent)
